# positive regulation of G protein-coupled receptor signaling pathway

Organism: Macaca mulatta
Source: Gene Ontology annotations
Aspect: biological process
Evidence codes: IBA biological aspect of ancestor; IDA direct assay; IEA electronic annotation; ISS sequence or structural similarity

Any process that activates or increases the frequency, rate or extent of G protein-coupled receptor signaling pathway activity.

Genes annotated directly (5):
- GPER1 (G protein-coupled estrogen receptor 1): involved in, IDA PMID:19131510; IEA; ISS
- INSL5 (insulin like 5): involved in, IBA
- PDE6G (phosphodiesterase 6G): involved in, IBA
- PDE6H (phosphodiesterase 6H): involved in, IBA
- RLN3 (relaxin 3): involved in, IBA; IEA

Genes annotated directly: involved in, IEA (7):
C3, CCL5, GAS2L2, KLK5, KLK6, PHB1, SLC39A14

Further genes annotated to more specific terms (14):
ACP3, CAV2, F2, GRP, LRRK2, MRAP, NECAB2, NOS1, PKD2, PRKCA, PRKD1, PRMT5, RGS2, TREM2

Identifier: GO:0045745
Synonyms: positive regulation of G protein coupled receptor protein signaling pathway; positive regulation of G protein coupled receptor protein signalling pathway; positive regulation of G-protein coupled receptor protein signaling pathway; positive regulation of G-protein coupled receptor protein signalling pathway; positive regulation of G-protein-coupled receptor protein signaling pathway; positive regulation of G-protein-coupled receptor protein signalling pathway
Parent terms: is a regulation of G protein-coupled receptor signaling pathway; is a positive regulation of signal transduction
Regulates: positively regulates G protein-coupled receptor signaling pathway
Child terms with annotated genes: positive regulation of dopamine receptor signaling pathway (3); positive regulation of adenosine receptor signaling pathway (2); positive regulation of chemokine-mediated signaling pathway (1); positive regulation of adenylate cyclase-activating G protein-coupled receptor signaling pathway (2); positive regulation of angiotensin-activated signaling pathway (1); positive regulation of phospholipase C-activating G protein-coupled receptor signaling pathway (5)
